Gene list: hsa-miR-520a-3p
Species: Homo sapiens
Database: Harmonizome dataset TargetScan Predicted Conserved microRNA Targets
Link: http://www.targetscan.org/cgi-bin/targetscan/vert_70/targetscan.cgi?mirg=hsa-miR-520a-3p
Set type: microRNA
Association: target gene-microRNA associations predicted using conserved miRNA seed sequences
Measurement: association by computational motif search

Genes (837):
VDR, A1CF, CD44, DYRK4, GPM6A, CROT, EEIG2, KDM1B, SASH1, MCCD1, TGFBR2, PHKA1, ASF1A, TIPARP, TOX, TMEM170B, PRDM8, LATS2, PRDM4, TSEN34, UBE2B, MPC1, SETBP1, ELAVL2, LRIT1,
RELA, MTCH2, PLEKHS1, PDIK1L, ZC3H13, FGD4, SLC14A1, MARCHF5, HIF1AN, ATF6B, TMTC2, RDX, STK17B, ZBTB5, LAMA3, RASSF2, ZNF292, ZNRF3, SI, DPP8, LEFTY2, RSRC2, UNC80, LEFTY1, MBD2,
ARHGAP30, ASF1B, ST3GAL5, PARP8, GALNT3, NHLRC2, RPS6KA3, CUX2, RSBN1L, DDHD1, EDNRB, LRP2, POLK, HIPK3, MTUS1, RAB11FIP5, ISM2, KAT2B, TMEM100, LHX6, PBX3, TWF1, BTG1, ASAP1, C9orf72,
JPT1, RAD18, ZNF473, NR2C2, SNRK, PIP4K2A, DCX, LCOR, REST, ACTR8, BCL6, NCOA7, ZBTB11, RRAGD, PLCL1, TRIP11, DUSP2, TIMP3, GPR6, DCAF12, NFIB, SHROOM1, PCGF5, MYCN, SSX2IP,
STRIP2, DYNLT3, EXPH5, PAK5, IRF2, WDR26, TRIM66, ATAD2, SENP1, DENND5B, AK2, ZNF260, RALGDS, TNRC18, ITGB3, RGMA, RBL1, IRF9, C2orf69, MFN2, ITFG1, NOL4L, PHC3, PRRG1, BNIP3L,
GPR12, TP73, FYCO1, FOXO3, TLCD3A, HMBOX1, GNPDA2, FZD3, MKRN1, CYP26B1, RAB22A, MSANTD4, ARHGEF17, RSBN1, DCAF7, SAMD12, WDR37, CMTR2, TFAP4, SYDE1, NFYA, VLDLR, LYST, WDCP, TAGAP,
ANKRD50, SYNC, E2F5, STX16, AKAP5, SPOP, TRIM36, ZNF597, MKNK2, AHR, OTUD1, USP24, DMTF1, MNT, TRAPPC14, RGMB, USP42, RNF180, ANO6, RYR2, LCORL, INTS6, PTPDC1, ZFYVE26, VSX1,
GOLGA1, ADRB1, SAR1B, SLITRK3, AHNAK, BCL6B, AMER2, IRAK4, PLAGL2, CDCA7, PLEKHA3, PKD2, E2F7, FAM219B, IFNLR1, SLAIN2, PDCD4, CXCL14, CFL2, EIF2S1, ACBD5, UNK, PRR16, TET1, GPR146,
HS3ST4, SUV39H1, ARHGEF3, UBE2W, MAP3K2, UBN1, GGACT, KPNA2, DERL2, ZFPM2, RBMS2, PPARA, HCFC2, PPP3R1, SYNPO2, FRMD4B, TIAM1, RNF6, PFKP, MED12L, HNRNPUL2, ECT2, NHSL3, CDC23, SRSF12,
BARX2, OXR1, ST3GAL1, SIK1, QTMAN, MEF2C, SNX9, ISM1, POPDC1, IQSEC1, ARID5B, IPO7, NPAS3, PGBD5, ITPRIPL2, ZNF367, SRPRB, DNAJA2, MLLT6, NR4A2, HAUS8, ZBTB33, FOXL2, MXD1, FBXL4,
EGLN1, SLC33A1, SPOPL, ACSL6, ITGB8, CHN2, SPRYD3, ARHGEF10, ZBTB7A, KCNJ8, MCL1, C3orf18, UBE2Q2, ZNF25, SNX8, ZBTB21, GALNT17, PBK, ZNF566, ESR1, SUCO, REEP3, LUC7L2, GUCY1A1, MINK1,
CXCL12, DRD1, KMT5C, MYO1D, LHX8, FGD5, TAPT1, TNKS2, CTSA, SYTL4, NTN4, CNN1, LMO3, C2CD2, KIF26B, PAM, KLF3, MARCHF8, FOXJ3, ZNF800, SNX21, SLC22A23, CORIN, LCLAT1, RELL1,
TSHZ3, SOS1, PAG1, SDC1, NR2E1, JRKL, TP53INP1, NR2C1, ZNF2, ST8SIA2, ANKRD13C, SHCBP1, GNB5, TMUB2, NHLH2, CYBB, GNG12, FSTL5, ZMYND11, ZFTA, SMAD2, TCEAL1, ZBTB44, ARL4C, PTCHD1,
IRAK2, GDF11, TMEM123, CELF2, GPR137C, HAUS6, NECAP1, TCF7L1, AFF2, SH2D5, METAP1, EMSY, WFS1, TSHZ2, SLC25A27, SS18L1, RPS6KA1, PCDH7, FOXF2, RPS6KA6, SLC16A6, TMCC1, PRRT2, USP53, TAOK2,
CHAF1A, LEF1, RAB8A, BAMBI, EPHA2, CRIM1, PALS1, NFATC3, SMARCC2, TOX3, PRMT6, SCD5, TXNIP, IKZF2, SLC39A6, RND3, ZDHHC8, RASGEF1A, PIGA, CLIP4, ABCA1, SLC40A1, RAPGEF2, KIAA1549, TLX1,
CDC40, STXBP5L, SKIDA1, GOLM2, WDR20, TARDBP, SNX5, ZC3H12C, UNKL, FZD6, YTHDF3, PHACTR4, SYAP1, LYSMD3, BRMS1L, GAB2, TLE4, ZNF12, MMP24, ERICH3, KLHL28, TRIM8, POLQ, EFCAB5, SLC46A2,
ULK1, RTN1, GPR180, RB1CC1, TRIM44, CXCL8, SCN5A, ARHGEF7, CRTC2, SLC35E1, ADAMTS18, SRCIN1, CIPC, PTPN21, RNF38, ZNFX1, CORO2B, MRPS25, RSF1, KCNMA1, AKTIP, POLR3G, RAPGEFL1, SLC16A9, APP,
POU6F1, ABHD3, RECK, ZKSCAN1, PPP6C, TNFAIP1, HNRNPUL1, NEK9, ESRP1, GALNT10, PTGDR, RNLS, CUL3, ADAM9, TMEM64, ERI1, ARID4B, KMT2C, MAP3K1, MBNL2, TRAPPC2, ASXL2, PLSCR4, AJUBA, CMPK1,
CEP128, IMPG2, FAT4, RHOC, JAZF1, MFAP3L, RABEP1, INO80, LRP8, ITGB4, RBM25, ARID4A, IGDCC3, YOD1, UBE2J1, RORB, FBXO11, SYDE2, BORCS7, TRPV6, MYT1L, DCUN1D1, CCDC88A, STK38L, SLC46A3,
TP63, ZNF148, PFN2, AKT1, RIMKLA, NHLRC3, ZNF697, HLF, BICRAL, RNF216, QSER1, TRPS1, SLC49A4, NKX3-1, UVRAG, ZNF362, MICAL3, RAD23B, SLC16A12, TMEM25, UPF3A, ZFPM1, PAFAH2, BCL11B, SQSTM1,
CCND2, PRDM16, TANC2, UBASH3B, HOXB13, ZBTB9, DPP3, TUSC3, FMNL3, MIER3, MEX3A, TRIM2, ZNF180, SCN2A, ORMDL3, SLC2A4, PDCD1LG2, PKN2, MCM3, CAMTA1, TXLNA, PKD1, MBNL1, RGL1, MYLK,
CDK2, PPP1R37, DKK1, LMX1A, ANKRD54, IRX4, ARHGAP29, ZNF385A, FOXJ2, TVP23B, FAM78A, SLC6A9, SLC22A5, CYBRD1, HDAC4, SAMTOR, ATP2C1, RAB5C, P2RX4, PURB, GDA, CC2D1A, OTUD7B, ASH1L, NELFE,
RPS6KA2, GLIS3, PSD3, MTF1, FRMD4A, CDK19, TMEM167A, DCDC2, HOOK3, BSCL2, HP1BP3, ZRANB1, BNC1, DAZAP2, RBM33, LRP4, PHLPP2, GLS, OCRL, IRF2BP2, ZBTB43, KIF3B, SPRED1, ARHGAP24, TUSC2,
CPEB3, PHYHIPL, KPNA1, TET2, AGFG2, RAPGEF5, HOXB3, WIPF2, KREMEN1, RAB6A, MARK2, ARL4A, B4GALT6, OSTM1, ACTR1B, MAP3K14, ELOA, CCNJ, SETD7, OSBPL5, MSL1, CPEB2, ENDOD1, ZNF512B, MIGA2,
BAHD1, EPHA5, FGF9, ABRAXAS2, FAM117A, NFIA, RHO, TBCEL, TOB2, RETREG3, TRHDE, CDV3, BLCAP, EZH1, HIVEP2, SYNRG, NEUROD4, ALKBH5, BCL7A, TET3, APBB2, PDK3, UBE2R2, TVP23C, PHF6,
TRIR, KLHL18, USP46, TNS1, CREBRF, SYT14, BMPR2, MIB1, TCF20, PLAG1, CFAP44, TESK2, PPP1R10, FBXO41, KANSL1, NR2F2, DNAJC27, ZBTB18, ARHGEF18, ANAPC16, OSBP2, MAP1B, CCND1, HK1, MAP3K11,
ARX, DPYSL5, TBC1D8B, TTPAL, KLHL15, WEE1, INO80D, NCOA3, WDR45, NAPEPLD, AGO1, RAB11A, SLC6A15, UBE3A, TBC1D20, ASB1, CPEB4, ZBTB41, PXYLP1, DNAJC9, KDM2A, AP1M1, EFNB3, ABI2, CRK,
ATG7, NR4A3, DGKE, GIGYF1, SIPA1L3, TRERF1, CYB561D1, ANKRD52, PPP1R9A, ZFP91, SIRPA, TP53INP2, TRAFD1, ERO1B, PRKACB, ZFP3, SNX30, SNTB2, UTP25, AEBP2, E2F2, CUX1, PEAK1, ZBTB47, KLF13,
VEGFA, HS2ST1, CREB5, GATAD2B, CNNM3, NNAT, MYRF, PPARGC1B, ZFHX4, STK40, ZNF436, ALX4, KLF12, APC, NRARP, E2F1, INHBB, RUBCN, RUNX3, FOXP1, HEG1, ERBB4, TAL1, PLXNA1, SP3,
CAMSAP1, BLTP3A, SLC9A2, MTMR3, TNRC6B, JOSD1, EIF5, CDC25A, MYBL1, FEM1C, ZMYM2, CORO2A, ZNF862, TTC33, CERS6, ELK4, FBXO10, KSR2, FNDC3A, PSEN1, HMGXB3, EFNB2, LYPD6, PTPRD, TTC9,
AGAP2, CREB1, SBF1, BCL11A, PLEKHM1, UBN2, FOXK2, OPCML, ATXN7L1, TENT5C, LARP4, TAOK1, YPEL2, KMT2A, LIF, PDLIM5, GRHL2, IP6K1, EPHA7, POU2F1, ANKRD13B, PAK2, HAPSTR1, PCBP3, BCAT1,
ACVR1C, SLC24A2, ZNF518A, RUNX1, PLCXD3, GPC6, LYRM2, NUFIP2, KIAA0513, MBNL3, DCUN1D5, AAK1, CADM2, BNC2, AGPS, EIF4B, ZFX, CDH6, ATP2B2, ABL2, RAB11FIP1, SBNO1, DCANP1, PAN3, VAPA,
KCNA1, TNRC6C, ETV1, DLGAP2, SCRT2, UHMK1, IGF2BP1, ZNF652, ATXN1, NALF2, GFAP, ZNF236, GATC, RUNX2, E2F3, BTBD7, BCL2L11, PIK3R3, SLC38A1, FAM168B, HIP1, ST8SIA3, FRS2, MAML1, SEC62,
EEIG1, CTDSPL, ZCCHC24, PRRX1, NLGN2, MDM4, LONRF2, RORA, BTBD9, CNOT6, ZDHHC9, HIC2
